Organism: Homo sapiens
Source: miEAA, miRTarBase mature

microRNAs (1):
hsa-miR-744-5p

microRNA set: TMEM14C
